# ZNF184 (zinc finger protein 184)

Organism: Homo sapiens
Source: ChEA3 tissue library, innate immunity
Content: genes co-expressed with the factor in samples of this tissue

Co-expressed genes (300):
HNRNPA1P42 RP11-432B6.3 TIGD7 RP1-190J20.2 SP4 ANKRD18EP BMS1P21 RP11-187C18.3 CENPH ZNF730 MTND4P9 AK3P3 DTD2 SPACA3 BMS1 RP11-27I1.4 PHACTR2P1 MTNAP1 RAB41 MCTS2 RP11-90O23.1 SERPINA5 TAFA1 MTND4P26 RP11-480G7.2
RPS20P4 HMGN1P36 RPL7P61 AC008850.3 ZNF534 COX6CP14 MTND2P2 AF186192.5 MARK2P9 SFRP5 ERVFRD-3 AC098614.1 OR2AG2 RP11-812E19.9 BEND3 RPL9P2 RPL23AP92 RP11-111F5.6 RPS4XP10 IGHV3OR16-8 RP11-815I9.5 RP5-967N21.7 MTND1P32 AMELX RP11-73E17.3
ATP6V0E1P3 TRAJ4 MTND4LP22 NF1P11 RP11-81H14.4 HASPIN RP11-511B7.1 IGHV3-57 RP1-197J16.1 OR2H4P TRAJ3 MTND3P10 RP11-874G11.1 RP11-428G5.4 ACTRT1 SPDYE14 TVP23BP1 CYP4Z2P MSX2P1 SLC6A19 GZMH OMP CTD-2323K18.2 MTND4LP14 RP11-801G16.2
KRTDAP MTND5P26 OR1J1 AC064850.4 CH17-212P11.4 BTBD6P1 SNRPEP5 NF1P6 MTCO3P43 DCLRE1A HAUS6 IGBP1P4 RP11-304C12.4 RPL17P26 RP11-20L24.1 GUSBP9 RP11-101E5.7 EXOSC3P1 TBC1D19 IGHV3-71 AC073410.1 CCDC197 IGFL3 MTND2P32 KRT18P63
RPS7P4 CASP8AP2 RP4-566D2.1 HEMK2 ATPSCKMT OR1R1 IL12RB2 SMARCAD1 RP11-123C21.1 MCM6 ASS1P12 PRICKLE1 CAND1 PRMT3 MROH5 STXBP4 MYH8 TRGV1 NSFP1 USP1 TRAJ33 CD8B XRCC5 CXADRP3 ZWILCH
OLIG3 IGHV3-7 ZNF441 SLC5A8 ZFAND4 IGKV2-24 MCM3 PNPLA5 RP11-16L9.1 TECTA ZSCAN25 VPREB1 TRAJ22 MCM7 THAP12P7 DHX35 EIF4BP3 KLRA1P CCDC47 EMID1 MCM2 TRAJ42 TRAJ32 SUPT16H THNSL1
ECEL1P2 BUB1B-PAK6 GNPDA2 IFT56 PSMC1P9 WDR41 SKAP1 HCG4 SMC2 AC010677.5 IFT46 PWWP2AP1 DDX19A TARS1 RP11-681N23.1 APAF1 RP11-744K17.8 RP11-48O20.5 HMGB1P31 DDX50 RP11-505K9.4 TRUB1 RAB33B TPRKBP2 HMGB1P37
ABHD10 ST13P2 DUTP1 GFM1 RP11-408I18.9 RP1-182O16.2 CBX3P4 EOMES HMGN1P15 POLA1 AC124914.3 CYP21A1P RP11-502F1.2 DHX40P1 CTD-2206G10.2 RP11-521D12.4 XPO1 REG3G BOLA3P4 NAE1 ARL2BPP10 NUDCD1 CYP4F9P MGAT2P1 CAPRIN1
KRT6C AC007967.2 RHEBP3 NDUFA3P3 MGAT2P2 RGS21 GIMAP3P ARMCX5 METTL15 RP11-265B8.5 HMGB1P48 NDUFB4P2 LGALS13 MAGEB3 RP11-4K3__A.3 TRAV5 RP11-481K16.2 ENPP7P14 RP11-80I15.1 TMEM209 POT1 GLMN AL022344.2 ZFR IGHV3-64
PEX2 RP11-122L4.2 TSN IQUB C9orf153 RP11-484D2.3 MTREX C19orf73 PRF1 CD3D SPHAR LA16C-13E4.3 ASCC1 SELENOI FTH1P22 TMED8 Z98941.1 RMI1 AASDH AC093063.2 RP11-15H20.8 VIRMA RP11-82O19.2 NPM1P18 MTCO1P51
BTBD18 NACAP2 ZBTB33 UBE2T AC069282.6 DHTKD1 GOLGA2P4 NARS2 ZNF69 FAM25BP REXO1L12P SRSF1 LEPROTL1 JRK RP11-296P7.4 RP11-453E17.3 ACTP1 PEX1 S100A11P1 ACTG1P17 RFC1 PAIP1P1 MROH3P USP37 KRT18P55
RP11-588L15.1 NPM1P30 ANTXRL POLR2B UTP15 COPG2 DARS2 CCT2 PPP2R5C RRM1 VPS50 SENP1 MTCO2P2 NUP133 RP11-40C6.2 RP11-615J4.4 RFC5 DHX9 TASOR C1orf146 TOMM20P2 LRRCC1 AC007229.3 TUBB VEZT
